Organism: Danio rerio
Source: Gene Ontology annotations
Aspect: molecular function
Evidence codes: IEA electronic annotation

Genes annotated directly (2):
- qdprb.3: enables, IEA
- qdprb.2: enables, IEA

GO term: 6,7-dihydropteridine reductase activity
Catalysis of the reaction: NAD(P)+ + 5,6,7,8-tetrahydropteridine = NAD(P)H + H+ + 6,7-dihydropteridine.
Identifier: GO:0004155
Synonyms: dihydropteridine reductase activity
Parent terms: is a oxidoreductase activity, acting on the CH-NH group of donors, NAD or NADP as acceptor
